Organism: Bos taurus
Source: Gene Ontology annotations
Aspect: biological process
Evidence codes: IBA biological aspect of ancestor; IEA electronic annotation; ISS sequence or structural similarity

Genes annotated directly (4):
- CHCHD3 (coiled-coil-helix-coiled-coil-helix domain containing 3): involved in, IBA
- CIBAR1 (CBY1 interacting BAR domain containing 1): involved in, ISS
- LETM1 (leucine zipper and EF-hand containing transmembrane protein 1): involved in, IEA; ISS
- TMEM11 (transmembrane protein 11): involved in, IBA

Further genes annotated to more specific terms (21):
- APOO (apolipoprotein O)
- APOOL (apolipoprotein O like)
- BCS1L (BCS1 homolog, ubiquinol-cytochrome c reductase complex chaperone)
- CHCHD6 (coiled-coil-helix-coiled-coil-helix domain containing 6)
- DNAJC11 (DnaJ heat shock protein family (Hsp40) member C11)
- IMMT
- MAIP1 (matrix AAA peptidase interacting protein 1)
- MICOS10 (mitochondrial contact site and cristae organizing system subunit 10)
- MIMS1
- OXA1L
- ROMO1 (reactive oxygen species modulator 1)
- SAMM50 (SAMM50 sorting and assembly machinery component)
- TIMM10
- TIMM10B
- TIMM13
- TIMM22
- TIMM29
- TIMM8A
- TIMM9
- TMEM126A (transmembrane protein 126A)
- UQCC3 (ubiquinol-cytochrome c reductase complex assembly factor 3)

GO term: inner mitochondrial membrane organization
A process that is carried out at the cellular level which results in the assembly, arrangement of constituent parts, or disassembly of the mitochondrial inner membrane.
Identifier: GO:0007007
Synonyms: inner mitochondrial membrane organisation; mitochondrial inner membrane organization
Parent terms: is a mitochondrial membrane organization
Child terms with annotated genes: protein insertion into mitochondrial inner membrane from matrix (4); cristae formation (9); protein insertion into mitochondrial inner membrane (8); mitochondrial inner membrane fusion (1)
